Pancreatic alpha-amylase (AMY2A)
Therapeutic Target Database, clinical trial target

Gene: AMY2A
Synonyms: PA; 1,4-alpha-D-glucan glucanohydrolase
Class: Glycosylase
EC number: EC 3.2.1.1
Function: Hydrolyses alpha bonds of large, alpha-linked polysaccharides, such as starch and glycogen, yielding glucose and maltose.

Drugs by highest clinical status
NDA filed: Pancrecarb (modulator)
Phase 3: Liprotamase (modulator)
Investigative: Acarbose Derived Hexasaccharide (inhibitor); Maltosyl-Alpha (1,4)-D-Gluconhydroximo-1,5-Lactam (inhibitor); Hydroxycitric acid (inhibitor); Alpha-acarviosinyl-(1-->9)-3-alpha-D-glucopyranosylpropen (inhibitor); Alpha-acarviosinyl-(1-->7)-3-alpha-D-glucopyranosylpropen (inhibitor); 5-Hydroxymethyl-Chonduritol (inhibitor); 4,6-Dideoxy-4-Amino-Alpha-D-Glucose (inhibitor); Acanthus ilicifolius Linn (inhibitor); 6-Deoxy-Alpha-D-Glucose (inhibitor); Pyroglutamic Acid (inhibitor); Beta-D-Glucose (inhibitor)
